microRNA set: erythropoietin-mediated signaling pathway (GO:0038162)
Species: Rattus norvegicus
Database: miEAA, GO Annotations indirect mature

microRNAs (1):
- rno-miR-193b-3p
